Transcription factor: EHF (ETS homologous factor)
Species: Homo sapiens
Database: ChEA3 tissue library, upper GI
Content: genes co-expressed with the factor in samples of this tissue

Co-expressed genes (300):
CRYBG1 DSC2 DSG3 GBP6 A2ML1 CERS3 SERPINB13 ABLIM1 ADH7 DSC3 FAT2 SCEL SERPINB1 DSG1 IVL FHIP1A PPL SACK1B GRHL1 S100A14 TGM1 TMEM154 IL1RN DIO2 C6orf132
LYPD3 CAPN14 MPZL2 GJB6 EMP1 TGM3 CA12 SPINK5 DOCK9 NIBAN2 DENND2C SERPINB3 TIAM1 FAM135A PLEKHM1 SAMD9 EPHA1 GJB2 ADGRF4 TMPRSS11E IL36R IKZF2 CLCA2 ZNF812P CEACAM1
TMPRSS11A TRIM29 RAB10 MXD1 EPGN P2RY2 ANXA1 DSP RHCG CAST BNIP3P39 PRDM1 SDR16C5 GRHL3 NCCRP1 TTC9 CRYBG2 RASAL1 GLTP PKP1 ITPR2 KLK5 KRT78 AQP3 TMPRSS11D
EPHA2 ATP13A4 PGD S100A9 DUOX1 KRT13 SPRR2A WNK1 PGLYRP3 ARAP2 CAPNS1P1 VN1R21P SERPINB11 MAP3K9 SUSD4 ITPKC RPL7L1P12 PTPN13 ZNF185 RP11-603K19.1 CLCA4 GSDMC AHNAK2 MAL EVPL
KRT4 CRISP3 KRT15 ANKRD20A11P RARG H2AC16 ME1 POF1B PROM2 CRNN RP11-241F15.3 DSG4 SLC7A1 TTC22 SBSN CWH43 SLK BCAP31P1 KLK11 CTNND1 ESRP1 YRDCP1 SDC1 KRT6B RP11-317F20.2
BMAL2 SLC6A1 CEACAM5 ALOX15B CYSRT1 IL18 RP11-214J9.1 PATJ SACK1G RELCH NECTIN1 IFFO2 SPRR2E ZBTB7B PRKCH GRB7 XDH SQOR PDHA1P1 ERO1A AKR1B10 IL20RB KLK7 MAB21L4 KLK10
OTOP3 KRT6A SERPINB12 CYP4F35P CYP4Z2P SPTBN2 HRNR NHLH2 S100A16 KRT6C XG PKP3 GNA15 CYP4F22 KLK13 CLIC3 PTK6 RP4-613B23.5 RP11-536L3.4 UGT1A7 S100A2 VAV3 RP11-635N19.2 YOD1 TMPRSS11B
MUC21 PDZK1IP1 BICD2 SLC22A23 FLG KLK8 POLR2MP1 RP11-50D9.4 IPPK RP11-380I10.2 HERC6 RNF225 IL36A H3C8 DUSP5 KRT16P3 CLIP1 LRRC37A4P SERPINB5 ALDH4A1 SPRR1B AFDN PRSS27 GPR157 NEBL
HS3ST3A1 SNX18P23 ACOX1 HECTD1 CELSR2 VPS13D CIMAP2 RHOV NLRX1 NECTIN4 NDST1 SFN RHOT1P1 LTB4R RP11-689E3.2 RHOT1P2 ALS2CL C15orf62 RAPGEFL1 SPRR3 ANXA11 SCNN1A ATP6V0A4 RASSF5 SERPINB4
KRT79 DBNL ZBTB7C STRN CRIPTOP6 DNAJC5 ELL2 H3C2 PRRG4 RP11-272L13.4 PLEKHA7 N4BP3 KRT16 SNX18P13 CSTA DUOXA1 GPT2 SACK1F PCDH1 IL1R2 PADI1 SULT2B1 KLHL2 RNF169 ALDH3A1
SPTBN5 RNASEH2CP1 MINK1 NBEAL2 GYS2 SPRR2F CLTB ZNF750 USP6NL TMEM79 EDEM1 EPS8L2 SORT1 MTRF1LP2 BHLHE40 PPP4R1 ZBED2 MPZL3 EPS8L1 CD24 RP11-390P2.2 RREB1 PLD2 RAPGEF5 JUP
TACSTD2 RP11-667K14.8 MTCO3P29 TFCP2L1 CDH16 GDF7 OTOP2 ARL4AP1 PERP OR7E62P KRT16P1 MAP3K6 NPEPPS PI3 GALNT14 STIM1 SEMA4B PLA2G3 CLDN17 COBLL1 ACACA GPNMB KIAA1217 LAD1 CRIPTOP5
